Organism: Caenorhabditis elegans
Source: Alliance of Genome Resources disease annotations
Evidence codes: IEA electronic annotation

Associated genes (2):
- mans-3 (alpha-1,2-Mannosidase): implicated via orthology, IEA based on MAN1B1 (Hsa)
- mans-4 (alpha-1,2-Mannosidase): implicated via orthology, IEA based on MAN1B1 (Hsa)

Disease: Rafiq syndrome
An autosomal recessive intellectual developmental disorder that is characterized by variably impaired intellectual and motor development, a characteristic facial dysmorphism, truncal obesity, and hypotonia and that has material basis in homozygous mutation in the MAN1B1 gene on chromosome 9q34.
Identifier: DOID:0081097
Synonyms: CDG2U; MAN1B1-CDG; MAN1B1-RELATED CONDITION; MAN1B1-RELATED DISORDER; Mental Retardation, Autosomal Recessive 15; MRT15
Parent terms: is a autosomal recessive intellectual developmental disorder
